Organism: Schizosaccharomyces pombe
Source: Gene Ontology annotations
Aspect: molecular function
Evidence codes: IDA direct assay

Genes annotated directly (1):
- din1 (RNA NAD-cap (NAD-forming) hydrolase/RNA pyrophosphohydrolase Din1): enables, IDA (part of mRNA methylguanosine-cap decapping) PMID:32374864

GO term: phosphodiesterase decapping endonuclease activity
Catalysis of the removal of the cap from an unmethylated 5'-end capped RNA resulting in the release of the entire cap structure (GpppN) and a 5' monophosphorylated RNA.
Identifier: GO:1990174
Parent terms: is a RNA endonuclease activity producing 5'-phosphomonoesters, hydrolytic mechanism
